# RISEDRONIC ACID

Organism: Homo sapiens
Source: DGIdb

Targets (4):
- EHMT2 (euchromatic histone lysine methyltransferase 2): DTC
- FDPS (farnesyl diphosphate synthase): inhibitor; DTC, GuideToPharmacology, TEND, TTD, TdgClinicalTrial
- IL1B (interleukin 1 beta): PharmGKB
- TNFRSF11B (TNF receptor superfamily member 11b): NCI
